Familial isolated hypoparathyroidism due to impaired PTH secretion
Homo sapiens, Orphanet rare diseases and associated genes

A rare genetic endocrine disease characterized by impaired secretion of the parathyroid hormone (PTH) by the parathyroid glands not causing other endocrine or developmental disturbances. Complications include impaired renal function, psychomotor and growth delay, delayed dentition, and cataracts.

Identifier: ORPHA:189466
Parent terms: is a Familial isolated hypoparathyroidism

Associated genes (2):
- AIRE (autoimmune regulator): disease-causing germline mutation(s), PMID:28323927
- PTH (parathyroid hormone): disease-causing germline mutation(s), PMID:2212001 PMID:10523031 PMID:22722080
